# BCL2L11

Organism: Homo sapiens
Source: Harmonizome dataset Pathway Commons Protein-Protein Interactions
Set type: interacting protein
Association: protein-protein associations from low-throughput or high-throughput protein-protein interaction data
Measurement: association by data aggregation

BCL2-like 11 (apoptosis facilitator). The protein encoded by this gene belongs to the BCL-2 protein family. BCL-2 family members form hetero- or homodimers and act as anti- or pro-apoptotic regulators that are involved in a wide variety of cellular activities. The protein encoded by this gene contains a Bcl-2 homology domain 3 (BH3). It has been shown to interact with other members of the BCL-2 protein family and to act as an apoptotic activator. The expression of this gene can be induced by nerve growth factor (NGF), as well as by the forkhead transcription factor FKHR-L1, which suggests a role of this gene in neuronal and lymphocyte apoptosis. Transgenic studies of the mouse counterpart suggested that this gene functions as an essential initiator of apoptosis in thymocyte-negative selection. Several alternatively spliced transcript variants of this gene have been identified. [provided by RefSeq, Jun 2013] (NCBI Entrez Gene Database, 10018)

Genes (54):
- AKT1 (AKT serine/threonine kinase 1)
- APP (amyloid beta precursor protein)
- ATP6V1G1 (ATPase H+ transporting V1 subunit G1)
- AURKA (aurora kinase A)
- AURKB (aurora kinase B)
- BAD (BCL2 associated agonist of cell death)
- BAG3 (BAG cochaperone 3)
- BAK1 (BCL2 antagonist/killer 1)
- BAX (BCL2 associated X, apoptosis regulator)
- BBC3 (BCL2 binding component 3)
- BCL2 (BCL2 apoptosis regulator)
- BCL2A1 (BCL2 related protein A1)
- BCL2L1 (BCL2 like 1)
- BCL2L2-PABPN1 (BCL2L2-PABPN1 readthrough)
- BID (BH3 interacting domain death agonist)
- BTK (Bruton tyrosine kinase)
- BTRC (beta-transducin repeat containing E3 ubiquitin protein ligase)
- CASP3 (caspase 3)
- CD302 (CD302 molecule)
- CDK1 (cyclin dependent kinase 1)
- CISH (cytokine inducible SH2 containing protein)
- CUL2 (cullin 2)
- DYNLL1 (dynein light chain LC8-type 1)
- DYNLL2 (dynein light chain LC8-type 2)
- DYNLRB1 (dynein light chain roadblock-type 1)
- ELOB (elongin B)
- FBXW11 (F-box and WD repeat domain containing 11)
- FEM1C (fem-1 homolog C)
- FGL1 (fibrinogen like 1)
- GTF2I (general transcription factor IIi)
- HSPA4 (heat shock protein family A (Hsp70) member 4)
- MAPK1 (mitogen-activated protein kinase 1)
- MAPK10 (mitogen-activated protein kinase 10)
- MAPK3 (mitogen-activated protein kinase 3)
- MAPK8 (mitogen-activated protein kinase 8)
- MAPK9 (mitogen-activated protein kinase 9)
- MCL1 (MCL1 apoptosis regulator, BCL2 family member)
- MEX3D (mex-3 RNA binding family member D)
- MIF (macrophage migration inhibitory factor)
- MYC (MYC proto-oncogene, bHLH transcription factor)
- NDRG1 (N-myc downstream regulated 1)
- PMAIP1 (phorbol-12-myristate-13-acetate-induced protein 1)
- PRKACA (protein kinase cAMP-activated catalytic subunit alpha)
- PRKAR1A (protein kinase cAMP-dependent type I regulatory subunit alpha)
- RACK1 (receptor for activated C kinase 1)
- RIOK3 (RIO kinase 3)
- SMARCB1 (SWI/SNF related BAF chromatin remodeling complex subunit B1)
- TOMM20 (translocase of outer mitochondrial membrane 20)
- TRIM2 (tripartite motif containing 2)
- UBC (ubiquitin C)
- UBQLN2 (ubiquilin 2)
- VDAC1 (voltage dependent anion channel 1)
- VHL (von Hippel-Lindau tumor suppressor)
- YWHAB (tyrosine 3-monooxygenase/tryptophan 5-monooxygenase activation protein beta)

Link: http://www.ncbi.nlm.nih.gov/gene/10018
